ETS1 (ETS proto-oncogene 1, transcription factor)
Homo sapiens, ChEA3 tissue library, retina

Content: genes co-expressed with the factor in samples of this tissue

Co-expressed genes (300):
RBMS2, APOBEC3F, C3orf52, ZC3HAV1, FKBP1A, TMEM63A, TRIM14, PPFIBP1, SLC25A37, CPNE2, MAVS, SERPINB8, TRIM38, STK10, PRXL2C, PTPN14, ARHGAP31, RP11-33O4.2, ARHGAP27, PARP14, BTN2A3P, ISG20, IRF1, IL10RB, ASAP1,
ARHGAP29, MLKL, IFIH1, IL4R, TTPAL, RRN3P3, NTAN1, NFKB1, ETV6, ITPR3, TAP2, NDE1, UBASH3B, OAS3, SLC25A43, CASP4, LRRFIP1, TEP1, PFN1, DLC1, ACO1, MICAL2, ACOT9, ANXA4, LIF,
FXYD5, PPARG, MEAK7, DENND3, ARHGEF10, PLP2, ANO6, SNX9, IL17RA, TRPM4, SHC1, NECAP2, SLC23A3, SPATS2, ULBP1, C10orf55, THSD4, VDR, URB1, RP11-428P16.2, CD37, OSMR, AP3B1, CASP8, ELK3,
SLFN12, VANGL1, DTX3L, NFKB2, S100A11, PDGFB, NAP1L4P1, IL15RA, SATB2, VASP, USP25, TRIM25, BATF3, AHNAK, MICB, CLIC1, ESYT1, GCSAM, TRIM7, WASF2, TICAM1, SP140L, SP110, KLF6, APOBEC3B,
ZNFX1, MYO1C, TNFRSF10A, IFNAR2, TM4SF18, TRIM56, EPHA2, IL27RA, SWAP70, CAP1, FCHSD1, PTPRJ, SMURF2, ECE1, RPS14P4, IGF2R, MLXIP, STYK1, MCOLN3, PCTP, RUNX1, ELF4, RHBDF2, SPRED3, RANGAP1,
CYP2F1, SYNJ2, BCAR3, FMNL3, ULBP3, LPP, DIAPH1, GNA12, YARS1, ZNF600, RAP1B, RAB29, PRKAG2, TGM2, ST3GAL2, DSE, SP100, TRIP10, CHST7, DSG2, FRMD8, ERRFI1, PRKD2, RAP2B, ZFP64,
RNF213, PPM1F, BAIAP2L1, VMP1, LRRC8E, PRR11, STX11, FBXO17, ITGA3, USB1, MYADM, CHMP4C, S100A10, MTHFD1, GJC1, MSN, RP13-39P12.2, SMAGP, RIGI, KRT18, AC098614.2, GPR39, SNX7, DFFA, SQOR,
RRAS2, PSORS1C1, PSD4, S100A6, UTRN, RAI14, MYEOV, SMAD3, ARPC2, COTL1, PLCB3, ITGB1P1, SP6, PAQR7, HPSE, BCL10, ADGRE5, FLII, ELF1, HELZ2, MT2A, AIFM2, FNDC3B, SH3KBP1, DGAT2,
POFUT1, PALM2AKAP2, AL354822.1, NANS, STK4, MYL12A, PGPEP1, ELL, SAMD4A, IL1A, LAT2, SLC8B1, VPS4B, WDR55, SLC1A5, NUMB, ARF6, DGKA, UGCG, NIBAN1, PLIN3, TSPAN14, RELB, ZNF217, RP11-465B22.3,
CAV2, FBLIM1, RPEP4, MT1JP, SDC4, ZC3H12A, ARHGEF28, IQGAP1, FLCN, APOL1, CYFIP1, SBNO2, PEDS1-UBE2V1, AFAP1L1, TMEM40, GFI1, ADGRG6, SLFN5, MYO19, TAPBP, NFKBIE, SPR, TNNT1, APOBEC3D, SMG9,
IL6R, EHD1, TNFRSF10B, TNFRSF11A, CHAF1B, RRAS, CD82, KIRREL1, NIP7, FLNA, ADRB2, ELK1, PUS1, MAP7D3, ANKRD11, FCF1, CDK12, TWF2, MTMR12, BICC1, TM4SF1, NFKBIA, SH2B3, MOB3A, B4GALT5,
HRH1, SLC4A11, GGCX, RHOA, KIAA1671, SPRY4, CD109, UTP4, PIEZO1, MTHFD1L, ETV4, CHRAC1, ESYT2, GART, ARHGEF35, CLDN16, AC108463.2, VPS26C, PROCR, RGS19, VRK2, RGL3, ATP2C2, SLCO2B1, MSANTD3
